Organism: Mus musculus
Source: ChIP-Atlas target genes
Method: ChIP-seq peaks within 1 kb of the transcription start site, averaged over public experiments; at most 1,000 genes are listed

Genes ranked by mean peak score (904):
Asmt, Sfi1, Gm51573, Vamp3, B4galt4, Dux, Dynll2, Or13d1, Coprs, Prickle1, Ier5, Riox1, Fgfbp3, Cdk17, Pde8b, Wdr12, Carf, Sspn, Rundc1, Ptges3l, Apbb2, Fubp1, Dnajb4, Spen, Zbtb38,
Mrpl45, Eeig1, Esyt2, Gtf2a2, E2f6, Gja3, Ubr2, Khdrbs1, Prpsap1, Aebp2, Ppp6r3, Dnaja1, Cnbp, Ermp1, Rsrp1, Rasal2, Kcnk6, Stk32c, Gid4, Pm20d2, Brd10, Mapk14, Herpud2, Bag2, Osbpl11,
Slc25a51, Rfxap, Erdr1x, Etv5, Clk4, BC049762, Ankhd1, Cog3, Ero1a, D030056L22Rik, Cep350, Ube2g1, Ncoa5, Frat2, Ppm1e, Habp4, Lmln, Ark2n, Kif21a, Fh1, Tecpr2, Cinp, Malt1, C2cd4a, Acbd6,
Pacs1, Zbtb44, 2810459M11Rik, Naf1, Hlcs, Dnajc1, Arf3, Tars3, Oser1, Adpgk, Aggf1, Uba5, Fndc3b, Eprs1, Acad11, Patj, Rabgap1l, Polg2, Gng12, Slc38a2, Ncoa3, Atrnl1, Tspyl5, Rcan2, Ywhab,
Slc30a9, Uvrag, Cd47, Stxbp5l, Slc11a2, Rnf187, Ddhd2, Gfod1, Ptpn9, Sgms1, Aff4, Micu3, Ddah1, Smim13, Sacm1l, Rab10, Mtarc2, Nudt19, Epop, Lrrfip2, Lrig2, 4933428G20Rik, Fdx1, Vps26b, Ttc9c,
Timm23, Parg, Ncapd3, Hnrnpul2, Irf2bp2, Bspry, Rsbn1l, Rassf5, Hmgxb3, Ttc3, Stim2, Rrs1, Pigp, Kmt5b, Gnal, Rad23b, Micos10, Wbp11, Dhx16, BC049715, Rhbdd3, Plbd2, Ewsr1, Dnajc3, Nfat5,
Cnot2, Sdcbp, Purb, Klrg2, Anln, Matcap2, Zfp638, Nol7, Gpatch3, Frmd6, Copb1, Acot4, Utp14b, Tmem51, Map3k4, Fbxo4, Acsl3, Slc19a2, Fbxw4, Abcc4, Siral2, Fbxo7, Exoc6b, Ctdsp2, Bnip2,
Wtap, Lrrc58, Fam135a, Csnk2a1, Cacna2d1, Pkd2, Msh4, Iqgap2, Cds2, Ccdc88a, Bloc1s4, Arhgap26, Rock1, Rev3l, Raph1, Myo6, Gars1, Scyl3, P3h1, Kpna2, Fryl, AU022252, Uqcrh, Ube2j2, Serpinb6a,
Ripk1, Phc3, Pag1, Lrrc41, Eri1, Cdc14a, Zc3h12c, Wipf1, Tent2, Tbc1d10a, Specc1, Shisal1, Map2k5, Hells, Ahr, Rpl17, Fam3c, Zfp868, Zfp777, Rbm39, Map2k1, Ift88, Septin7, Rab6a, Pfkfb3,
Lacc1, Ccdc122, Zfp598, Tnpo1, H3c15, H3c14, Krtap2-20, Zfc3h1, Wrnip1, Thap2, Slc17a5, Selenot, Camk2d, Arcn1, Tacc2, Smoc1, Mindy2, Klf10, Heatr3, Qng1, Plekhh1, Msh6, Mocs3, Dpm1, Nanos1,
Dtwd2, Disp1, Dennd2c, Slc24a2, Rbbp6, Fjx1, Plpp6, Spata6l, Whamm, Wdr26, Twf1, Scyl2, Mtus1, Hmgcr, Dync1h1, Srf, Ptbp3, Polk, Nog, Mxra7, Man1a2, Cert1, Rassf3, Raf1, Ankrd44,
Xpa, Rsrc1, Phlda1, Pgam5, Hlx, Dimt1, Ticrr, Klf7, Elovl5, Caap1, Tent4a, Sidt1, Pik3c2b, Pcnx1, Ccng2, Yars1, Unc5c, S100pbp, Rusf1, Lpar1, Il6st, Fam8a1, Crlf3, Zkscan2, Celf1,
Marchf8, Gli3, Matr3, Fem1b, Meiosin, Ap1g1, Unc5a, Sowaha, Map4k5, Ilkap, Atl1, Akirin1, Sucla2, Snph, Dlst, Usp16, Rb1cc1, Ppp6r2, Ppp2r2a, Plaa, Nrbf2, Nptxr, Hacd3, Fgd4, Adprh,
Tmem17, Susd6, Reep5, Kcnn2, Capn7, Ampd3, Xpo6, Samd10, Pde8a, Gde1, Ctnnal1, Snx4, Smn1, Ablim1, Tbc1d12, Gigyf2, Asap1, Zfp810, Wdr20, Nek9, Megf9, Ints8, Fem1al, Trp53rka, Rnf217,
Kansl2, Uchl3, Tom1l1, Ca2, Borcs5, Pdcd2, Faim, Eif4g2, Upf2, Phlpp2, Pdgfc, Sec31b, Scn8a, Rcl1, Krtap4-16, Dnajc8, Cables1, Bend3, Atp5if1, Zfp105, Uggt2, Tmem70, Tex30, Shprh, Sesn3,
Rundc3b, Rfk, Rdh14, Prex2, Phf13, Nsmce3, Haus1, H2bc12, H2ac12, Fam110b, Eif3j2, Eif3j1, Eif3b, Cnot6l, Cnot1, Atp5f1a, App, Uhmk1, Tysnd1, Sart3, Qsox2, Nelfa, Atg16l1, Tlcd3a, Spcs3,
Sema7a, Pxn, Mcph1, Kctd1, Dag1, Afg3l2, Zfp978, Uimc1, Trim44, Stk17b, Ptpn11, Met, Ggnbp2, Cd63, Cacnb2, 2510009E07Rik, Zdhhc1, Xpnpep1, Smc5, Rbm6, Ocln, Eif4h, Dennd4c, Ago3, Zbtb8os,
Ubqln1, Ube2l3, Trim35, Tex2, Tent5b, Slc25a3, Rps10, Rbbp4, Etnk1, Erlin1, Csnk1a1, Crebzf, Cmtr1, Sgsm3, Ivns1abp, 5730455P16Rik, Tfrc, Plxna4, Osbpl1a, Etv3, Ubtd1, Rnf103, Mms19, Micall1, H3c2,
H2ac4, Ankrd34b, Vwa8, Srsf1, Spdya, Sec24a, Rnf39, Rbm20, Foxo6, Asb8, Zmat3, Zfp398, Wasl, Tm9sf2, Jmy, Ep300, Vrk2, Serbp1, Sap30, Rnf19a, Pard3b, P4ha1, Nup153, Ndufb1, Mcur1,
Itprid2, Fut8, Fam174a, Ddx43, Cpsf2, Arih1, Ankrd28, Ak3, A830018L16Rik, 4930453N24Rik, Sec31a, Rmi1, Rad54l2, Pdcd7, Otud1, Lhfpl2, Hoxd1, Hnrnpk, Hdgfl3, Fbxo21, Hapstr1, Vps8, Trim39, Tmem11, Sgpp2,
Rps8, Ppp3r1, Pitpna, Glce, Zfp280b, Sccpdh, Rptor, Mkrn1, Syf2, Ppp1r3d, Kcna3, H2aj, Krtap4-21, Krtap4-20, Fam217b, Exosc10, Elf2, Mtor, Lbr, Epn1, Dop1a, Wdfy2, Vps26a, Top1, Tmed2,
Slc38a1, Ogfrl1, Nfxl1, Lrig1, Hcfc2, Epn2, Cdc25a, Tfdp2, Tdrd6, Sec62, Sdf4, Nfatc3, Myo16, B3galt6, Pde10a, Usp28, Tmem229a, Tkt, Stk39, Spag9, Mrfap1, Mmp28, Kdm5b, Adgrl3, Snu13,
Slc7a6, Pdik1l, Kdm3b, Gtpbp1, Elavl2, Ddx6, Cry1, Chmp7, Smndc1, Phtf1, Pdzrn4, Entpd4b, Entpd4, Dennd11, Wdhd1, Unc119, Ulk2, Socs4, Slc39a10, Rtn1, Rsbn1, Pnn, Ndufa10, Naa30, Mmaa,
Map6d1, Jcad, Golph3, Fzd6, Fam171b, Eaf2, Ctnnd2, Cox14, Cdc42se2, Abi1, Ssbp2, Oga, Mtmr3, Mettl24, G3bp2, Tbc1d30, Stag1, Slc22a15, Sgcb, Ppp3cb, Lrch3, Tmem178, Sf3b1, Map3k20, Igf2r,
Gmcl1, Colgalt2, Cluh, Ppp3ca, Mideas, Htra1, Fbxo42, Bloc1s3, Vps4a, Sh3d19, Plekha1, Mpp7, Cfl1, Otud7b, Nhlrc1, Doc2b, Dlgap4, Adamts17, Zzef1, Trim37, Sntb2, Nlgn2, Mme, Map4k3, Krtap5-20,
Fgf12, Cyb5d2, Adcy3, Zfp655, Ttc39b, Slc30a10, Adcy9, Zdhhc20, Tbcc, Slc26a4, Sik2, Rims2, Nptx2, Ltb4r2, Fbxo9, Cilk1, C1qbp, Strip1, Pgap4, Mink1, Mei1, Kpna1, Cnih3, Ankrd54, Ttc17,
Tnfrsf21, Steap2, Selenof, Scai, Rragd, Rhot1, Rap2b, Rangap1, Pten, Pclo, Nek7, Ndfip2, Mrps18c, Hs2st1, Helq, Esco1, Eml5, Dnaaf2, Cse1l, Arl8a, Adgrg6, Tmed8, Simc1, Samd15, Psma3,
Prr23a2, Kmt2d, Bahd1, Krtap9-20, Dse, Cnpy1, Cep68, Armc8, Zfp3, Vps35, Utp18, Smox, Rpap3, Ppp1r2, Plcb1, Orc6, Nup58, Mbtd1, Larp4, Gspt1, Dym, Acap2, Top2b, Slc6a17, Rp9,
Polr3e, Pink1, Notch2, Ndel1, Micu2, Mboat1, Il17ra, Gorasp2, Exosc6, Clock, Cdh24, Btf3l4, Ap2b1, Zfp982, Slc27a2, Sfpq, Rreb1, Krtap4-9, Dstyk, Disc1, Dis3l, Sub1, Nkx2-4, Nagpa, Khdc3,
Fam174b, Tmem181a, Slc10a7, Rbmxl1, Podxl, Ndst2, Atpaf1, Arf6, Sgsm2, Rab23, Phlpp1, Usp43, Rmdn2, Rab11fip5, Ccser2, Atp2c1, Zfyve9, Terb1, Tbccd1, Taf11, Stxbp4, Ripk2, Rasef, Poglut3, Nefh,
Nbea, Dok6, Dnajb11, Cox11, Atp10a, Ap1b1, Anks1, Adss, Errfi1, Ern1, Dab1, Cpe, Atp8a1, Sft2d3, Ppm1g, Ppig, Uchl1, Prr18, Nck1, Minpp1, Klf5, Keap1, Enox1, Zfp623, Prpf4b,
Mtx2, Larp6, Gmds, Dcaf10, Slc35a3, Rai14, Pkdrej, Mrtfb, Lypd6b, Kti12, Iars2, Pafah1b1, Ctdp1, Borcs6, 2510039O18Rik, Vdac2, Mob1b, Cdan1, Acot1, Wdr1, Pnrc1, Pgp, Acot2, Zcrb1, Yes1,
Pphln1, Cdk2ap1, Yrdc, Slc1a4, Rcor1, Psen1, Pgap2, Nup98, Mmadhc, Me2, Krtap4-6, Hps5, Gtf2h1, Gda, E2f5, Dipk2a, Atp9b, 1110065P20Rik, Pak6, Lrig3, Acsl1, Ube2o, Tmprss12, Slc25a33, Rpl7,
Rdh10, Hexim2, Fam222a, Atosa, Ankdd1b, Ppp1r3e, Klhl21, Phf20l1, Stk25, She, Sephs2, Usp24, Tmem62, Ss18, Rgs7, Kcnb2, Deptor, Tspan13, Fhip2a, Zfp622, Ubfd1, Pcid2, Pank1, Ears2, Cul4a,
Vgll4, Vamp4, Ttpa, Slitrk5, Ric1, Rell1, Prr7, Mkrn3, Galnt3, Tdp2, Smg7, Slmap, Ramp2, Gne, Acot13, Wasf1, Qki, H3f3b, Cdc40, Arih2, Coch, Rusc2, Zfp69, Rab5if, Pdcd4,
Usp1, Sox18, Phlda3, Naa15, Tasor2, Wnk1, Nudt16, Hspa4, Gabra5, Asxl2, Taf5, Ppfibp1, Lama1, Zfta, Ccnl2, Chsy3, Krtap10-21, Nrg3, Chrac1, Ppargc1a, Bdnf, Trp53, Hspa1b, Hspa1a, Creb1,
Slc1a2, Atf3, Myrf, Drd2

Factor: Htt (huntingtin)
